Compounds and their targets, DGIdb
Organism: Homo sapiens

COMPOUND 20 [PMID: 22136433]: PIM3 (inhibitor; GuideToPharmacology); PIM1 (inhibitor; GuideToPharmacology); PKN1 (inhibitor; GuideToPharmacology)
CYCLIC CRYPEVEIC: PIN1 (DTC)
BJP-06-005-3: PIN1 (inhibitor; GuideToPharmacology)
AG-122018: PIN1 (inhibitor; GuideToPharmacology)
AG-17724: PIN1 (inhibitor; GuideToPharmacology)
COMPOUND 20 [PMID: 25091930]: PIN1 (inhibitor; GuideToPharmacology)
SULFOPIN: PIN1 (inhibitor; GuideToPharmacology)
MTK458: PINK1 (activator; GuideToPharmacology)
TDR77225: PIP4K2A (DTC); GFER (DTC); ATAD5 (DTC)
BAY-297: PIP4K2A (inhibitor; GuideToPharmacology)
BAY-091: PIP4K2A (inhibitor; GuideToPharmacology)
ISA-2011B: PIP5K1A (inhibitor; GuideToPharmacology)
BAVITUXIMAB: PISD (antibody; TALC)
HCL: PKD2L1 (activator; GuideToPharmacology)
MALIC ACID: PKD2L1 (activator; GuideToPharmacology)
FLUFENAMATE: PKD2L1 (blocker; GuideToPharmacology); TRPC6 (activator; GuideToPharmacology)
ETAVOPIVAT: PKLR (activator, modulator; ChEMBL, GuideToPharmacology)
MITAPIVAT SULFATE: PKLR (activator; ChEMBL)
GNF-PF-4759: PKM (DTC)
1,4-BIS(4-METHOXYPHENYLSULFONYL)PIPERAZINE: PKM (DTC)
1,4-BIS(2,6-DIFLUOROPHENYLSULFONYL)PIPERAZINE: PKM (DTC); ATAD5 (DTC)
PYRUVATE KINASE INHIBITOR TLN-232: PKM (TTD)
TT-232: PKM (TdgClinicalTrial)
DASA-58: PKM (activator; GuideToPharmacology)
COMPOUND 16 [PMID: 31977207]: PKM (activator; GuideToPharmacology)
DMAMCL: PKM (activator; GuideToPharmacology)
TEPP-46: PKM (activator; GuideToPharmacology)
COMPOUND 1 [PMID: 31465224]: PKM (inhibitor; GuideToPharmacology)
COMPOUND 24 [PMID: 36723914]: PKM (modulator; GuideToPharmacology)
MITAPIVAT: PKM (modulator; GuideToPharmacology); PKLR (activator, modulator; ChEMBL, GuideToPharmacology, PharmGKB)
(S)-RP-6306: PKMYT1 (inhibitor; GuideToPharmacology)
COMPOUND 32 [PMID: 20471253]: PKN2 (inhibitor; GuideToPharmacology); ROCK2 (inhibitor; GuideToPharmacology); PRKG2 (inhibitor; GuideToPharmacology)
ATU-027: PKN3 (TTD)
ANTI-PKN3 SIRNA ATU027: PKN3 (TdgClinicalTrial)
TAURODEOXYCHOLIC ACID: PLA2G1B (DTC)
AROMATASE INHIBITOR: PLA2G1B (NCI); KMT2C (CIViC)
AllerB: PLA2G1B (TTD)
MANOALIDE: PLA2G1B (TTD); DHX36 (DTC)
COMPOUND 28XVII [PMID: 8809154]: PLA2G1B (inhibitor; GuideToPharmacology)
DIPHOSPHONATE: PLA2G2A (NCI); P2RX1 (NCI)
